# SBSN

Organism: Homo sapiens
Source: Enrichr library BioPlex 2017
Set type: proteins that physically interact with the named protein or belong to its complex
Resource: http://bioplex.hms.harvard.edu/

Genes (12):
- CCNYL1 (cyclin Y like 1)
- CDK15 (cyclin dependent kinase 15)
- FCF1 (FCF1 rRNA-processing protein)
- GMCL1 (germ cell-less 1, spermatogenesis associated)
- PHAF1 (phagophore assembly factor 1)
- PI4KA (phosphatidylinositol 4-kinase alpha)
- SLC1A1 (solute carrier family 1 member 1)
- SUSD3 (sushi domain containing 3)
- TBC1D22B (TBC1 domain family member 22B)
- VAV1 (vav guanine nucleotide exchange factor 1)
- ZSCAN12 (zinc finger and SCAN domain containing 12)
- ZSCAN20 (zinc finger and SCAN domain containing 20)
